Monocytes Function in Gout
Homo sapiens, Enrichr library Elsevier Pathway Collection

Set type: genes taking part in a curated pathway
Resource: http://www.transgene.ru/disease-pathways/

Genes (34):
- CASP1 (caspase 1)
- CD14 (CD14 molecule)
- CHUK (component of inhibitor of nuclear factor kappa B kinase complex)
- CTSB (cathepsin B)
- CXCL8 (C-X-C motif chemokine ligand 8)
- IKBKB (inhibitor of nuclear factor kappa B kinase subunit beta)
- IKBKG (inhibitor of nuclear factor kappa B kinase regulatory subunit gamma)
- IL1B (interleukin 1 beta)
- IL6 (interleukin 6)
- IRAK1 (interleukin 1 receptor associated kinase 1)
- IRAK4 (interleukin 1 receptor associated kinase 4)
- JUN (Jun proto-oncogene, AP-1 transcription factor subunit)
- LYN (LYN proto-oncogene, Src family tyrosine kinase)
- MAP2K3 (mitogen-activated protein kinase kinase 3)
- MAP2K4 (mitogen-activated protein kinase kinase 4)
- MAP3K7 (mitogen-activated protein kinase kinase kinase 7)
- MAPK1 (mitogen-activated protein kinase 1)
- MAPK14 (mitogen-activated protein kinase 14)
- MAPK8 (mitogen-activated protein kinase 8)
- MYD88 (MYD88 innate immune signal transduction adaptor)
- NFKBIA (NFKB inhibitor alpha)
- NLRP3 (NLR family pyrin domain containing 3)
- PLA2G4A (phospholipase A2 group IVA)
- PTGS2 (prostaglandin-endoperoxide synthase 2)
- PYCARD (PYD and CARD domain containing)
- SYK (spleen associated tyrosine kinase)
- TICAM1 (TIR domain containing adaptor molecule 1)
- TICAM2 (TIR domain containing adaptor molecule 2)
- TIRAP (TIR domain containing adaptor protein)
- TLR2 (toll like receptor 2)
- TLR4 (toll like receptor 4)
- TNF (tumor necrosis factor)
- TRAF6 (TNF receptor associated factor 6)
- TXNIP (thioredoxin interacting protein)
